ADAM, cysteine-rich
Homo sapiens, Harmonizome dataset InterPro Predicted Protein Domain Annotations

Link: https://www.ebi.ac.uk/interpro/entry/IPR006586
Set type: protein domain
Association: protein-protein domain associations by sequence similarity to domain signatures
Measurement: association by computational motif search

Genes (19):
ADAM9 ADAM22 ADAM19 ADAM33 ADAM11 ADAM23 ADAM2 ADAM28 ADAM32 ADAM7 ADAM18 ADAM29 ADAMTS1 ADAM20 ADAM8 ADAM15 ADAM30 ADAM21 ADAM12
